P04397 p53 pathway by glucose deprivation
Mus musculus, miEAA, miRWalk Pathways mature

microRNAs (19):
mmu-let-7b-5p, mmu-miR-101a-3p, mmu-miR-149-5p, mmu-miR-155-5p, mmu-miR-17-5p, mmu-miR-1a-3p, mmu-miR-203-3p, mmu-miR-223-3p, mmu-miR-301b-3p, mmu-miR-30e-5p, mmu-miR-324-3p, mmu-miR-340-5p, mmu-miR-34b-5p, mmu-miR-362-5p, mmu-miR-425-5p, mmu-miR-451a, mmu-miR-709, mmu-miR-9-5p, mmu-miR-92a-3p
